decreased protein phosphorylation during mitotic spindle assembly checkpoint signaling
Schizosaccharomyces pombe, PomBase single-locus phenotype annotations

A cellular process phenotype observed in the vegetative growth phase of the life cycle in which the phosphorylation of one or more specific proteins, or of specific protein sites, occurs to a lower extent than normal during mitotic spindle assembly checkpoint signaling.

Identifier: FYPO:0007855
Synonyms: increased duration of protein localisation to spindle during meiosis I; increased duration of protein localization to meiosis I spindle; increased duration of protein localization to meiotic spindle during meiosis I; increased duration of protein localization to spindle during first meiotic nuclear division; prolonged protein localization to spindle during meiosis I
Parent terms: is a decreased protein phosphorylation during vegetative growth

Genes whose perturbation gives this phenotype (1):
- bub1 (protein kinase Bub1): bub1-P* (amino_acid_mutation, Not assayed or wild type, Western blot assay) PMID:12606573
